# autosomal dominant intellectual developmental disorder 11

Organism: Mus musculus
Source: Alliance of Genome Resources disease annotations
Evidence codes: IEA electronic annotation

An autosomal dominant intellectual developmental disorder that has material basis in an autosomal dominant mutation of the EPB41L1 gene on chromosome 20q11.23.

Associated genes (1):
- Epb41l1 (erythrocyte membrane protein band 4.1 like 1): implicated via orthology, IEA based on EPB41L1 (Hsa)

Identifier: DOID:0070041
Synonyms: autosomal dominant mental retardation 11; autosomal dominant non-syndromic intellectual disability 11; chromosome 20q11-q12 deletion syndrome; EPB41L1-RELATED CONDITION; INTELLECTUAL DISABILITY, AUTOSOMAL DOMINANT 11; MRD11
Parent terms: is a autosomal dominant intellectual developmental disorder
